Klippel-Feil syndrome 2
Danio rerio, Alliance of Genome Resources disease annotations

A Klippel-Feil syndrome that has material basis in homozygous mutation in the MEOX1 gene on chromosome 17q21.

Identifier: DOID:0080590
Synonyms: KFS2; Klippel-Feil syndrome 2, autosomal recessive; MEOX1-RELATED CONDITION
Parent terms: is a autosomal recessive disease; is a Klippel-Feil syndrome
Evidence codes: IEA electronic annotation

Associated genes (1):
- meox1 (mesenchyme homeobox 1): implicated via orthology, IEA based on MEOX1 (Hsa)
